# CANNABIGEROL

Organism: Homo sapiens
Source: Probes & Drugs

Targets (18):
- CNR1 (cannabinoid receptor 1): biochemical pActivity 6.4; cellular pActivity 5.82
- CNR2 (cannabinoid receptor 2): biochemical pActivity 7.0; cellular pActivity 5.91
- HTR2A (5-hydroxytryptamine receptor 2A): cellular pActivity 5.73
- INHA (inhibin subunit alpha): biochemical pActivity 5.28
- KCNH2 (potassium voltage-gated channel subfamily H member 2): cellular pActivity 5.51
- OPRM1 (opioid receptor mu 1): cellular pActivity 5.86
- PPARG (peroxisome proliferator activated receptor gamma): cellular pActivity 4.8
- SCN10A (sodium voltage-gated channel alpha subunit 10): blocker; biochemical pActivity 5.3
- SCN9A (sodium voltage-gated channel alpha subunit 9): blocker; biochemical pActivity 5.04
- SLC6A2 (solute carrier family 6 member 2): cellular pActivity 5.61
- SLC6A3 (solute carrier family 6 member 3): cellular pActivity 6.02
- SLC6A4 (solute carrier family 6 member 4): cellular pActivity 5.78
- TRPA1 (transient receptor potential cation channel subfamily A member 1): agonist; biochemical pActivity 5.52; cellular pActivity 5.47
- TRPM8 (transient receptor potential cation channel subfamily M member 8): antagonist; biochemical pActivity 6.8; cellular pActivity 6.8
- TRPV1 (transient receptor potential cation channel subfamily V member 1): biochemical pActivity 5.74; cellular pActivity 5.74
- TRPV2 (transient receptor potential cation channel subfamily V member 2): biochemical pActivity 5.8; cellular pActivity 5.8
- TRPV3 (transient receptor potential cation channel subfamily V member 3): biochemical pActivity 5.09
- TRPV4 (transient receptor potential cation channel subfamily V member 4): biochemical pActivity 5.59
